ANXA4 (Homo sapiens): relations recorded in MSigDB transcription factor motif sets

ANXA4 has its expression controlled by ITGAL; PAX4; SP1.